Organism: Homo sapiens
Source: miEAA, miRWalk GO mature

microRNAs (10):
hsa-let-7e-5p hsa-miR-106a-5p hsa-miR-124-3p hsa-miR-132-3p hsa-miR-146a-5p hsa-miR-21-5p hsa-miR-26b-5p hsa-miR-484 hsa-miR-504-5p hsa-miR-98-5p

microRNA set: GO0005031 tumor necrosis factor activated receptor activity
